Disease: multiple epiphyseal dysplasia due to collagen 9 anomaly
Species: Homo sapiens
Database: GenCC gene-disease validity submissions
Identifier: MONDO:0015627

Genes (3):
- COL9A2 (collagen type IX alpha 2 chain): supportive (autosomal dominant, Orphanet) PMID:20301302
- COL9A1 (collagen type IX alpha 1 chain): supportive (autosomal dominant, Orphanet) PMID:20301302
- COL9A3 (collagen type IX alpha 3 chain): supportive (autosomal dominant, Orphanet) PMID:20301302
